Organism: Homo sapiens
Source: Enrichr library PFOCR Pathways 2023
Set type: genes read from a pathway figure of a published paper
Resource: https://pfocr.wikipathways.org/

Genes (13):
PIK3C3, ATG101, ATG3, ULK1, ATG12, CDKN1B, ULK2, ATG13, ATG7, MTOR, CD4, ATG10, ATG5

Gene list: PMC5954027 F1
Study: PMC5954027
